lipid transport (GO:0006869)
Caenorhabditis elegans, WormEnrichr library Coexpression Predicted GO Biological Process 2018

Set type: genes predicted for the term from their co-expression with genes already linked to it

Genes (132):
- aat-5 (Amino Acid Transporter)
- abt-2 (ABC transporter domain-containing protein)
- abts-3 (Bicarbonate transporter-like transmembrane domain-containing protein)
- ace-2 (Carboxylic ester hydrolase)
- acl-7 (Phospholipid/glycerol acyltransferase domain-containing protein)
- acy-4 (adenylate cyclase)
- alh-8 (putative methylmalonate-semialdehyde/malonate-semialdehyde dehydrogenase)
- aman-3 (Alpha-mannosidase)
- avr-15 (Ig-like domain-containing protein;Neurotransmitter-gated ion-channel transmembrane domain-containing protein)
- B0303.11 (Solute carrier family 12 protein B0303.11)
- bar-1 (Beta-catenin/armadillo-related protein 1)
- bre-3 (Beta-1,4-mannosyltransferase bre-3)
- camt-1 (Calmodulin-binding transcription activator homolog 1)
- catp-7 (Cation-transporting ATPase)
- cccp-1 (CARD domain-containing protein)
- cebp-1 (CCAAT/enhancer-binding protein homolog 1)
- ceh-18 (Homeobox protein ceh-18;POU domain protein)
- ckr-2 (G-protein coupled receptors family 1 profile domain-containing protein)
- clp-4 (Calpain clp-4)
- cpna-1 (Copine family protein 1)
- cyp-33C7 (CYtochrome P450 family)
- daf-4 (Cell surface receptor daf-4;Serine/threonine-protein kinase receptor;receptor protein serine/threonine kinase)
- daf-5 (Ski protein homolog)
- dkf-2 (Serine/threonine-protein kinase dkf-2)
- dlk-1 (Mitogen-activated protein kinase kinase kinase dlk-1)
- dop-2 (Dopamine receptor 2)
- dop-5 (G-protein coupled receptors family 1 profile domain-containing protein)
- eat-6 (Sodium/potassium-transporting ATPase subunit alpha)
- egl-10 (Regulator of G-protein signaling egl-10)
- egl-19 (Voltage-dependent L-type calcium channel subunit alpha)
- egl-2 (Potassium voltage-gated channel protein eag)
- egl-4 (cGMP-dependent protein kinase;cGMP-dependent protein kinase egl-4)
- egl-8 (1-phosphatidylinositol 4,5-bisphosphate phosphodiesterase;1-phosphatidylinositol 4,5-bisphosphate phosphodiesterase beta egl-8;Phosphoinositide phospholipase C)
- epg-5 (Ectopic P granules protein 5)
- ets-4 (Transcription factor ets-4)
- F09G2.1 (Protein kinase domain-containing protein)
- F21D12.3 (Amino acid transporter transmembrane domain-containing protein)
- fbl-1 (Fibulin-1)
- frm-1 (Moesin/ezrin/radixin homolog 1)
- fshr-1 (G-protein coupled receptors family 1 profile domain-containing protein)
- gba-1 (Putative glucosylceramidase 1)
- gcy-12 (Receptor-type guanylate cyclase gcy-12)
- gcy-28 (Receptor-type guanylate cyclase gcy-28)
- glna-1 (glutaminase)
- glo-4 (X-linked retinitis pigmentosa GTPase regulator homolog)
- gon-1 (A disintegrin and metalloproteinase with thrombospondin motifs gon-1;Peptidase M12B domain-containing protein)
- gon-2 (LSDAT_euk domain-containing protein;Transient receptor potential channel)
- gpcp-1 (Putative glycerophosphocholine phosphodiesterase GPCPD1 homolog 1)
- gtl-1 (TRPM SLOG domain-containing protein)
- haf-7 (HAlF transporter (PGP related))
- hda-4 (Histone deacetylase 4)
- hecw-1 (E3 ubiquitin-protein ligase hecw-1)
- hif-1 (Hypoxia-inducible factor 1;PAS domain-containing protein)
- ida-1 (Receptor-type tyrosine-protein phosphatase-like ida-1)
- ipla-1 (Intracellular phospholipase A1)
- itr-1 (Inositol 1,4,5-trisphosphate receptor itr-1)
- kcc-2 (K+/Cl-Cotransporter)
- kin-1 (cAMP-dependent protein kinase catalytic subunit)
- klf-1 (Kruppel-like factor 1)
- klu-2 (C2H2-type domain-containing protein)
- let-23 (Receptor tyrosine-protein kinase let-23;receptor protein-tyrosine kinase)
- lfe-2 (Inositol-trisphosphate 3-kinase homolog)
- lgc-39 (Ligand-Gated ion Channel)
- lin-14 (Protein lin-14)
- lin-18 (Inactive tyrosine-protein kinase RYK)
- mca-3 (Calcium-transporting ATPase)
- mef-2 (MEF2 transcription factor homolog)
- mgl-2 (G-protein coupled receptors family 3 profile domain-containing protein)
- mnk-1 (MAP kinase-interacting serine/threonine-protein kinase mnk-1)
- mrp-1 (ABC-type glutathione-S-conjugate transporter)
- mrp-2 (ABC-type glutathione-S-conjugate transporter)
- ncr-1 (NPC intracellular cholesterol transporter 1 homolog 1)
- nep-2 (Neprilysin-2)
- nhx-4 (Sodium/hydrogen exchanger)
- nhx-8 (Sodium/hydrogen exchanger)
- npr-28 (G-protein coupled receptors family 1 profile domain-containing protein)
- pad-1 (Protein pad-1)
- par-1 (Serine/threonine-protein kinase par-1)
- pde-1 (Phosphodiesterase;putative 3',5'-cyclic phosphodiesterase pde-1)
- pde-4 (Phosphodiesterase;putative 3',5'-cyclic-AMP phosphodiesterase pde-4)
- pde-6 (Phosphodiesterase;putative 3',5'-cyclic phosphodiesterase pde-6)
- pdfr-1 (Calcitonin receptor-like protein 1)
- pept-3 (Peptide transporter 3)
- pgp-11 (P-GlycoProtein related)
- pgp-3 (Multidrug resistance protein pgp-3)
- pkc-1 (Protein kinase C;Protein kinase C-like 1B)
- plc-1 (1-phosphatidylinositol 4,5-bisphosphate phosphodiesterase epsilon-1;Phosphoinositide phospholipase C)
- pod-2 (acetyl-CoA carboxylase;biotin carboxylase)
- prdh-1 (Proline dehydrogenase 1, mitochondrial)
- prk-1 (Serine/threonine-protein kinase 1)
- qui-1 (Protein qui-1)
- R08F11.1 (Glycosyl-hydrolase family 116 catalytic region domain-containing protein;Non-lysosomal glucosylceramidase)
- rbc-1 (RAVE complex protein Rav1 C-terminal domain-containing protein)
- rbf-1 (Rabphilin-1)
- rig-6 (Contactin rig-6)
- saeg-1 (Suppressor of activated egl-4 protein 1)
- scpl-1 (CTD small phosphatase-like protein 1)
- slc-17.4 (Major facilitator superfamily (MFS) profile domain-containing protein)
- slo-2 (RCK N-terminal domain-containing protein)
- sma-10 (Leucine-rich repeats and immunoglobulin-like domains protein sma-10)
- sma-4 (Dwarfin sma-4;MH2 domain-containing protein)
- sma-9 (Transcription factor sma-9)
- smp-2 (Sema domain-containing protein)
- snt-5 (C2 domain-containing protein)
- sulp-7 (SLC26A/SulP transporter domain-containing protein;STAS domain-containing protein)
- swt-1 (Sugar transporter SWEET1)
- tank-1 (Poly)
- tat-2 (Phospholipid-transporting ATPase)
- tax-6 (Serine/threonine-protein phosphatase 2B catalytic subunit)
- tbc-14 (TBC1 domain family member 15)
- tbc-17 (CRC domain-containing protein;Rab-GAP TBC domain-containing protein)
- tom-1 (Lethal giant larvae homologue 2 domain-containing protein;V-SNARE coiled-coil homology domain-containing protein)
- tpa-1 (Protein kinase C-like 1)
- trak-1 (HAP1 N-terminal domain-containing protein)
- trk-1 (Protein kinase domain-containing protein)
- unc-103 (Cyclic nucleotide-binding domain-containing protein;Potassium voltage-gated channel unc-103)
- unc-13 (Phorbol ester/diacylglycerol-binding protein unc-13;Protein kinase C)
- unc-14 (RUN domain-containing protein)
- unc-16 (JNK-interacting protein)
- unc-2 (Voltage-dependent calcium channel type A subunit alpha-1)
- unc-22 (Twitchin;non-specific serine/threonine protein kinase)
- unc-43 (Calcium/calmodulin-dependent protein kinase II association-domain domain-containing protein;Calcium/calmodulin-dependent protein kinase type II)
- unc-49 (Gamma-aminobutyric acid receptor subunit beta;Neur_chan_memb domain-containing protein;Neurotransmitter-gated ion-channel ligand-binding domain-containing protein;Neurotransmitter-gated ion-channel transmembrane domain-containing protein;uncharacterized protein)
- unc-68 (Ryanodine receptor)
- unc-79 (Uncoordinated protein 79)
- unc-80 (Protein unc-80)
- unc-89 (Muscle M-line assembly protein unc-89)
- unc-9 (Innexin;Innexin unc-9)
- vhp-1 (Tyrosine-protein phosphatase vhp-1;protein-tyrosine-phosphatase)
- Y47G6A.5 (Tyrosine-protein kinase)
- Y70G10A.3 (Solute carrier organic anion transporter family member)
- Y92H12A.2 (E3 ubiquitin-protein ligase;HECT-type E3 ubiquitin transferase)
